sodium ion transmembrane transport
Bos taurus, Gene Ontology annotations

A process in which a sodium ion is transported from one side of a membrane to the other by means of some agent such as a transporter or pore.

Identifier: GO:0035725
Synonyms: sodium ion membrane transport
Parent terms: is a sodium ion transport; is a monoatomic cation transmembrane transport
Child terms with annotated genes: sodium ion export across plasma membrane (10); sodium ion import across plasma membrane (17)
Aspect: biological process
Evidence codes: IBA biological aspect of ancestor; IDA direct assay; IEA electronic annotation; IMP mutant phenotype; ISS sequence or structural similarity

Genes annotated directly (10):
- SLC6A6 (solute carrier family 6 member 6): involved in, IEA; IBA
- ATP1A4 (ATPase Na+/K+ transporting subunit alpha 4): involved in, IMP (occurs in sperm; occurs in membrane raft) PMID:28833817; IEA
- SLC6A8 (solute carrier family 6 member 8): involved in, IDA PMID:25531585; IBA
- SCNN1B (sodium channel epithelial 1 subunit beta): involved in, IEA; ISS; IBA
- SLC6A9 (solute carrier family 6 member 9): involved in, IEA; IBA
- KCNK1 (potassium two pore domain channel subfamily K member 1): involved in, ISS
- SLC8A1 (solute carrier family 8 member A1): involved in, IBA; IEA; ISS
- SCN2A (sodium voltage-gated channel alpha subunit 2): involved in, IEA; IBA
- SCNN1A (sodium channel epithelial 1 subunit alpha): involved in, ISS; IBA; IEA
- SCNN1G (sodium channel epithelial 1 subunit gamma): involved in, ISS; IBA

Genes annotated directly: involved in, IEA (74):
A0AAA9TJD5 A0AAA9TVX6 ASIC2 ASIC3 ATP1A2 ATP1B3 CHP1 CNNM4 GRIN1 GRIN2A HCN2 KCNK3 KCNK9 LOC515755 LOC518911 MCOLN1 NALCN NALF1 OSR1 PKD2 PKD2L1 SCN4B SCN8A SCN9A SCNN1D
SLC13A1 SLC13A2 SLC13A3 SLC13A4 SLC13A5 SLC17A2 SLC17A6 SLC17A7 SLC20A1 SLC20A2 SLC24A1 SLC24A2 SLC24A3 SLC24A4 SLC24A5 SLC28A3 SLC34A1 SLC34A2 SLC34A3 SLC38A2 SLC38A5 SLC41A1 SLC4A10 SLC4A11 SLC4A4
SLC4A5 SLC4A7 SLC4A8 SLC4A9 SLC5A10 SLC5A11 SLC5A12 SLC5A3 SLC5A5 SLC5A9 SLC6A20 SLC8A3 SLC9A5 SLC9A6 SLC9A7 SLC9A8 SLC9A9 SLC9B2 TMEM43 TPCN1 TPCN2 TRPM5 WNK1 WNK4

Genes annotated directly: involved in, IBA (20):
ASIC1, ASIC4, ASIC5, E1BHC0, LOC785907, LOC785933, SCN1A, SCN1B, SCN7A, SLC12A3, SLC6A11, SLC6A13, SLC6A15, SLC6A17, SLC6A19, SLC6A2, SLC6A3, SLC6A4, SLC6A5, UNC80

Genes annotated directly: involved in, IBA; IEA (11):
SCN5A HCN1 SLC12A1 SCN11A SLC8A2 SCN4A HCN4 SCN10A SLC12A2 SCN3B HCN3

Further genes annotated to more specific terms (16):
- ATP12A (ATPase H+/K+ transporting non-gastric alpha2 subunit)
- ATP1A1 (ATPase Na+/K+ transporting subunit alpha 1)
- ATP1A3 (ATPase Na+/K+ transporting subunit alpha 3)
- ATP1B1 (ATPase Na+/K+ transporting subunit beta 1)
- ATP1B2 (ATPase Na+/K+ transporting subunit beta 2)
- ATP4A (ATPase H+/K+ transporting subunit alpha)
- ATP4B (ATPase H+/K+ transporting subunit beta)
- SLC5A1 (solute carrier family 5 member 1)
- SLC5A6 (solute carrier family 5 member 6)
- SLC6A1 (solute carrier family 6 member 1)
- SLC9A1 (solute carrier family 9 member A1)
- SLC9A2 (solute carrier family 9 member A2)
- SLC9A3 (solute carrier family 9 member A3)
- SLC9A4 (solute carrier family 9 member A4)
- SLC9C1 (solute carrier family 9 member C1)
- TRPM4 (transient receptor potential cation channel subfamily M member 4)
